# response to molecule of bacterial origin

Organism: Rattus norvegicus
Source: Gene Ontology annotations
Aspect: biological process
Further genes annotated only to more specific terms: 568
Evidence codes: IEA electronic annotation; ISO sequence orthology; ISS sequence or structural similarity

Any process that results in a change in state or activity of an organism (in terms of movement, secretion, enzyme production, gene expression, etc.) as a result of a stimulus by molecules of bacterial origin such as peptides derived from bacterial flagellin.

Genes annotated directly (8):
- Tnfaip3 (TNF alpha induced protein 3): involved in, IEA; ISO
- B2m (beta-2 microglobulin): acts upstream of or within, ISO
- Tap2 (transporter 2, ATP binding cassette subfamily B member): acts upstream of or within, ISO
- Cd24 (CD24 molecule): involved in, ISO; ISS PMID:15493995
- Il10 (interleukin 10): involved in, ISS; IEA
- Gpr31 (G protein-coupled receptor 31): involved in, ISO
- Cxcl2 (C-X-C motif chemokine ligand 2): involved in, IEA; ISO
- Cd14 (CD14 molecule): involved in, IEA; ISO

Identifier: GO:0002237
Synonyms: response to bacteria associated molecule; response to bacterial associated molecule; response to bacterium associated molecule
Parent terms: is a response to external biotic stimulus; part of response to bacterium
Child terms with annotated genes: detection of molecule of bacterial origin (13); response to bacterial lipoprotein (14); response to peptidoglycan (15); response to lipopolysaccharide (557); response to lipoteichoic acid (14); cellular response to molecule of bacterial origin (334)
